# positive regulation of intracellular mRNA localization (GO:1904582)

Organism: Mus musculus
Source: miEAA, GO Annotations indirect mature

microRNAs (6):
mmu-miR-30e-5p, mmu-miR-338-3p, mmu-miR-17-5p, mmu-miR-5107-5p, mmu-miR-29a-3p, mmu-miR-150-5p
